Organism: Homo sapiens
Source: LncTarD

Positively regulated targets (3):
- p62: Non-small cell lung cancer, apoptosis process(-);cell viability(+); PMID 33714755
- Beclin-1: Non-small cell lung cancer, apoptosis process(-);cell viability(+); PMID 33714755
- MAP1LC3A (microtubule associated protein 1 light chain 3 alpha): Non-small cell lung cancer, apoptosis process(-);cell viability(+); PMID 33714755

Regulator (lncRNA or gene): MITA1 (metabolism induced tumor activator 1)
